# angioblast cell migration

Organism: Danio rerio
Source: ZFIN single-gene phenotypes, by affected structure or process
Aspect: biological process

The orderly movement of angioblasts, cells involved in blood vessel morphogenesis.

Genes whose perturbation gives this phenotype (5):
- vegfaa (vascular endothelial growth factor Aa): (delayed) WT + MO1-vegfaa ZDB-PUB-020306-5
- arfgef2 (ARF guanine nucleotide exchange factor 2): (delayed) ci5Tg; y7Tg + MO1-arfgef2 ZDB-PUB-190615-11
- isl2a (ISL LIM homeobox 2a): (delayed) isl2a<ca21/ca21>; ci5Tg; y7Tg ZDB-PUB-170809-12; (delayed) isl2a<ca20/ca20>; y7Tg ZDB-PUB-170809-12; (delayed) ci5Tg; y7Tg + MO4-isl2a ZDB-PUB-170809-12
- nr2f1b (nuclear receptor subfamily 2, group F, member 1b): (decreased process quality) y7Tg + MO4-nr2f1b ZDB-PUB-151119-11; (decreased process quality) la116Tg + MO4-nr2f1b ZDB-PUB-151119-11
- plxnd1 (plexin D1): (process quality) plxnd1<fv109k> ZDB-PUB-020306-5; (premature) plxnd1<fv109k> ZDB-PUB-020306-5

Further genes annotated to more specific terms (11):
- apela (apelin receptor early endogenous ligand)
- aplnra (apelin receptor a)
- aplnrb (apelin receptor b)
- ecscr (endothelial cell surface expressed chemotaxis and apoptosis regulator)
- f11r.1 (F11 receptor, tandem duplicate 1)
- itgb1b (integrin subunit beta 1b)
- jam2a (junctional adhesion molecule 2a)
- myo6a (myosin VIa)
- noto (notochord homeobox)
- sec14l8 (SEC14-like lipid binding 8)
- tbxta (T-box transcription factor Ta)

Identifier: GO:0035476
Parent terms: is a cell migration; part of blood vessel morphogenesis
Child terms with annotated genes: angioblast cell migration from lateral mesoderm to midline (11)
